Organism: Schizosaccharomyces pombe
Source: PomBase single-locus phenotype annotations

Genes whose perturbation gives this phenotype (26):
- git7 (co-chaperone Git7): git7-27 (amino_acid_mutation, Not assayed or wild type, reporter gene assay) PMID:8001792
- swi6 (heterochromatin (HP1) family chromodomain protein Swi6): swi6delta (deletion, quantitative PCR) PMID:15292231
- res1 (MBF transcription factor complex subunit Res1): res1+ (wild_type, Overexpression, transcript expression level) PMID:9303312
- cig2 (G1/S-specific B-type cyclin Cig2): cig2delta-147--44 (partial_nucleotide_deletion, Not assayed or wild type, transcript expression level) PMID:11781565
- git1 (C2 domain protein Git1): git1-1 (nucleotide_insertion, Not assayed or wild type, reporter gene assay) PMID:8001792
- rrn7 (RNA polymerase I general transcription initiation factor subunit Rrn7): rrn7+ (wild_type, Overexpression, reporter gene assay) PMID:27902423
- cyr1 (adenylate cyclase): cyr1delta (deletion, reporter gene assay) PMID:8001792
- tup12 (transcriptional corepressor Tup12): tup12delta (deletion, transcript expression level) PMID:20200159
- abc3 (multi drug resistance-associated protein abc3): abc3-M1,M2 (nucleotide_mutation, Not assayed or wild type, transcript expression level) PMID:19915076; abc3-M2 (nucleotide_mutation, Not assayed or wild type, transcript expression level) PMID:19915076
- hsp90 (Hsp90 chaperone): git10-201 (amino_acid_mutation, Not assayed or wild type, reporter gene assay) PMID:8001792
- lkh1 (dual-specificity): lkh1delta (deletion, transcript expression level) PMID:20200159
- pcr1 (DNA-binding transcription factor Pcr1): pcr1delta (deletion, quantitative PCR) PMID:15292231
- tor2 (TORC1 serine/threonine protein kinase Tor2): tor2-51 (unknown, Not assayed or wild type, transcript expression level) PMID:17046992
- tti2 (protein Tti2): tti2-AID (fusion_or_chimera, Not assayed or wild type, transcript expression level) PMID:34686329
- git3 (G-protein-coupled receptor Git3): git3delta (deletion, reporter gene assay) PMID:24297439; git3-14 (unknown, Not assayed or wild type, reporter gene assay) PMID:8001792
- pka1 (cAMP-dependent protein kinase catalytic subunit Pka1): git6-261 (unknown, Not assayed or wild type, reporter gene assay) PMID:8001792
- git5 (G protein beta subunit Git5): git5-75 (unknown, Not assayed or wild type, reporter gene assay) PMID:8001792
- tel2 (TTT co-chaperone complex LRR repeat subunit Tel2): tel2-AID (fusion_or_chimera, Not assayed or wild type, transcript expression level) PMID:34686329
- tti1 (TTT co-chaperone complex, armadillo-type fold subunit Tti1): tti1-AID (fusion_or_chimera, Not assayed or wild type, transcript expression level) PMID:34686329
- rap1 (telomere-binding protein Rap1): rap1delta (deletion, Northern assay) PMID:22139915
- trz2 (3'-tRNA-processing endonuclease Trz2): trz2(promoter-110--54) (partial_nucleotide_deletion, Not assayed or wild type, reporter gene assay) PMID:27902423
- rad24 (14-3-3 protein Rad24): rad24delta (deletion, transcript expression level) PMID:34967420
- atf1 (Atf-CREB family transcription factor Atf1): atf1delta (deletion, quantitative PCR) PMID:15292231
- tup11 (transcriptional corepressor Tup11): tup11delta (deletion, transcript expression level) PMID:20200159
- thi1 (DNA-binding transcription factor Thi1): thi1+ (wild_type, Overexpression, reporter gene assay) PMID:8163491
- gpa2 (heterotrimeric G protein alpha-2 subunit Gpa2): git8-276 (amino_acid_mutation, Not assayed or wild type, reporter gene assay) PMID:8001792; gpa2delta (deletion, reporter gene assay) PMID:8001792; git8-60 (amino_acid_mutation, Not assayed or wild type, reporter gene assay) PMID:8001792

Further genes annotated to more specific terms (85):
- adg3 (beta-glucosidase Adg3)
- agn1 (cell wall glucan endo-1,3-alpha-glucosidase Agn1)
- aps1 (diadenosine 5',5'''-p1,p6-hexaphosphate hydrolase Aps1)
- arv1 (Arv1-like family protein Arv1)
- asp1 (inositol hexakisphosphate kinase/inositol pyrophosphate synthase)
- atp18 (F0-ATPase subunit J)
- bag101 (BAG family molecular chaperone regulator Bag101)
- bqt4 (integral nuclear inner membrane protein Bqt4)
- ccq1 (shelterin complex HEAT repeat subunit Ccq1)
- cdk9 (P-TEFb-associated cyclin-dependent protein kinase Cdk9)
- cdt2 (WD repeat protein Cdt2)
- ckb1 (CK2 family regulatory subunit Ckb1)
- cmk1 (calcium/calmodulin-dependent protein kinase Cmk1)
- coa5 (cytochrome c oxidase assembly protein Coa5)
- cox19 (Cu chaperone)
- cox4 (cytochrome c oxidase subunit IV)
- cox6 (cytochrome c oxidase subunit VI)
- cox8 (cytochrome c oxidase subunit VIII)
- cph1 (Clr6 histone deacetylase-associated PHD protein-1 Cph1)
- csn1 (COP9/signalosome complex subunit Csn1)
- csn2 (COP9/signalosome complex subunit Csn2)
- cyc3 (cytochrome c heme lyase)
- dbl2 (DNA recombination protein Dbl2)
- ddb1 (protein Ddb1)
- did4 (ESCRT-III subunit protein DID4)
- dis2 (type 1 serine/threonine-protein phosphatase catalytic subunit Dis2)
- dot2 (ESCRT-II subunit protein Dot2)
- exo2 (exonuclease II Exo2)
- exo70 (exocyst complex subunit Exo70)
- fmd2 (glutathione-dependent formaldehyde dehydrogenase)
- frp1 (Fe(3+)-chelate reductase Frp1)
- gpd3 (glyceraldehyde 3-phosphate dehydrogenase Gpd3)
- hhp2 (serine/threonine protein kinase (CK1 family) Hhp2)
- hrp1 (CENP-A chaperone, CHD family Hrp1)
- hrp3 (CHD family chromatin remodeller Hrp3)
- hst4 (histone deacetylase, Sirtuin family, NAD-dependent Hst4)
- htb1 (histone H2B Htb1)
- lac1 (sphingosine N-acyltransferase Lac1)
- mam2 (pheromone p-factor receptor Mam2)
- map3 (pheromone M-factor receptor Map3)
- mbx1 (DNA-binding transcription factor, MADS-box Mbx1)
- mus81 (Holliday junction resolvase subunit Mus81)
- nc-tgp1 (ncRNA)
- nrm1 (protein nrm1)
- pdc2 (topoisomerase II-associated deadenylation-dependent mRNA-decapping factor)
- pek1 (MAP kinase kinase Pek1)
- pkd2 (plasma membrane TRP-like calcium ion channel Pkd2)
- pmc1 (P2 type calcium transporting P-type ATPase Pmc1)
- pmr1 (P-type calcium transport ATPase Pmr1)
- pob3 (histone H2A-H2B chaperone, FACT complex subunit Pob3)
- pof3 (F-box protein Pof3)
- pof8 (LARP7 family RNA-binding protein Pof8/Lar7)
- poz1 (protein Poz1)
- prz1 (calcineurin-responsive transcription factor Prz1)
- pyp1 (protein tyrosine phosphatase Pyp1)
- qcr2 (ubiquinol-cytochrome-c reductase complex core protein Qcr2)
- qcr6 (ubiquinol-cytochrome-c reductase complex subunit 8)
- qcr9 (ubiquinol--cytochrome-c reductase subunit 9)
- rad25 (14-3-3 protein Rad25)
- rad51 (RecA family recombinase RAD51)
- rad52 (DNA recombination mediator Rad52 (previously Rad22))
- res2 (MBF transcription factor complex subunit Res2)
- rip1 (ubiquinol--cytochrome-c reductase catalytic subunit Rip1)
- rpb1 (DNA-directed RNA polymerase II subunit Rpb1)
- sco1 (copper chaperone Sco1)
- seb1 (poly(A)site selection protein Seb1)
- set2 (histone lysine H3-K36 methyltransferase Set2)
- sgf73 (SAGA complex deubiquitinating submodule subunit Sgf73)
- shd1 (Sla1 family protein Shd1)
- sol1 (SWI/SNF complex subunit Sol1)
- spt5 (DSIF transcription elongation factor complex subunit Spt5)
- spt6 (transcription elongation factor Spt6)
- sst4 (ESCRT 0 complex subunit sst4)
- ste11 (DNA-binding transcription factor Ste11)
- str1 (siderophore-Fe(3+) transporter Str1)
- taz1 (telomere length regulator)
- tda3 (FAD-dependent amino acid oxidase)
- trp1322 (TRP-like ion channel protein)
- uge1 (UDP-glucose 4-epimerase Uge1)
- vps20 (ESCRT-III subunit protein VPS20)
- vps25 (ESCRT-II subunit protein VPS25)
- vps32 (ESCRT-III subunit protein Vps32)
- vps36 (ESCRT-II subunit protein VPS36)
- yhb1 (nitric oxide dioxygenase)
- yox1 (MBF complex corepressor Yox1)

Phenotype: increased transcription during vegetative growth
A cellular process phenotype observed in the vegetative growth phase of the life cycle in which transcription occurs to a greater extent than normal. All genes, or a specific subset of genes, may be affected.
Identifier: FYPO:0000780
Parent terms: is a increased transcription; is a abnormal transcription during vegetative growth; is a abnormal regulation of transcription during vegetative growth
Child terms with annotated genes: increased transcription from MCB promoter (27); increased transcription from CDRE promoter in response to calcium ion (14); increased transcription during cellular response to iron (3); increased transcription during cellular response to nitric oxide (2); increased transcription during cellular response to calcium ion (2); increased transcription at telomere during vegetative growth (6); increased antisense RNA transcription (12); increased intergenic transcription (1); increased transcription of pheromone response gene mRNA during vegetative growth (2); increased transcription from CRE promoter (1); increased transcription from TR box (1); increased transcription from HSE promoter (1); increased termination of RNA polymerase II transcription (7); increased transcription from SRE promoter (1); increased transcription from STREP promoter (14)
